Pathway: Ebastine H1-Antihistamine Action
Species: Mus musculus
Database: PathWhiz, Enrichment Map gene sets
Identifier: PW061153
Note: members projected from human orthologs

Genes (8):
Gnaq, Prkcb, Hrh1, Nfkb1, Gng2, Gnb1, Itpr1, Plcb1
